Organism: Homo sapiens
Source: Harmonizome dataset PFOCR Pathway Figure Associations 2024
Set type: pathway
Association: protein-pathway associations extracted from figures in published literature
Measurement: association by literature curation

Genes (12):
ATOX1, MTOR, COX17, ATP7A, SCO2, SCO1, KEAP1, ULK1, ATP7B, F2, CCS, SOD1

Gene list: PMC10750287__F6
Molecular mechanisms of autophagy triggered by excess Cu (Pathway Figure Optical Character Recognition, )
Study: PMC10750287
Link: https://pfocr.wikipathways.org/figures/PMC10750287__F6.html
